Organism: Homo sapiens
Source: Harmonizome dataset HPO Gene-Disease Associations
Set type: phenotype
Association: gene-phenotype associations by mapping disease genes to disease phenotypes
Measurement: association by data aggregation

Genes (164):
ACVR1, ADAMTS10, ADAMTS2, ALX3, AMELX, AMER1, ANKRD11, ARL6, ASPH, ATR, ATRX, BANF1, BAZ1B, BBS1, BBS10, BBS12, BBS2, BBS4, BBS5, BBS7, BBS9, BCOR, BRAF, C12orf57, CA2,
CBS, CDH3, CDKL5, CEP290, CHD7, CHRNB1, CHRNE, CHST3, CHSY1, CLIP2, COL1A1, COL5A1, COL5A2, CREBBP, CYP1B1, DCHS1, DHCR7, DLX3, DSE, ELN, ENAM, EP300, ERCC6, ERCC8, EYA1,
FAT4, FBN1, FERMT1, FGF3, FGFR1, FGFR2, FLNA, FOXC1, FRAS1, FREM2, GALNS, GLB1, GLI2, GNAI3, GNAS, GPC3, GRIP1, GTF2I, GTF2IRD1, HDAC8, HDAC9, IDS, IFT122, IFT27, IFT43,
IL1RAPL1, IRX5, KANSL1, KDM5C, KDM6A, LBR, LIMK1, LMNA, LRP5, LZTFL1, MAN2B1, MASP1, MBD5, MECP2, MED12, MGAT2, MKKS, MKS1, MMP20, MUSK, NAA10, NHS, NIPBL, NOTCH2, NSDHL,
OCRL, OFD1, PAX1, PAX6, PCYT1A, PDE4D, PIGA, PIGL, PIK3R1, PITX2, PLCB4, PLOD1, POLD1, POLR1C, POLR1D, PORCN, PRKAR1A, PTCH1, PTEN, PTH1R, PTPN11, RAB3GAP2, RAB40AL, RAI1, RAPSN,
RFC2, ROR2, RPS6KA3, RUNX2, SACK1H, SATB2, SCARF2, SEMA3E, SETD5, SH3PXD2B, SHANK3, SKI, SLC39A13, SMAD3, SMARCA2, SMS, SOBP, SOS1, SOST, TBL2, TCF4, TCOF1, TECPR2, TGFB2, THOC6,
TP63, TRIM32, TRIM37, TRPS1, TTC8, UBB, UBE3A, VSX1, WDPCP, WDR35, WNT10A, WNT5A, ZEB2, ZMPSTE24

Gene set: misalignment of teeth
Abnormal alignment, positioning, or spacing of the teeth, i.e., misaligned teeth. (Human Phenotype Ontology, HP_0000692)
Link: http://compbio.charite.de/hpoweb/showterm?id=HP:0000692
